microRNA set: ANLN
Species: Homo sapiens
Database: miEAA, miRTarBase mature

microRNAs (5):
- hsa-miR-192-5p
- hsa-miR-215-5p
- hsa-miR-424-5p
- hsa-miR-497-5p
- hsa-miR-503-5p
